GO term: response to sterol depletion
Species: Macaca mulatta
Database: Gene Ontology annotations
Description: Any process that results in a change in state or activity of a cell or an organism (in terms of movement, secretion, enzyme production, gene expression, etc.) as a result of a stimulus indicating deprivation of sterols. Sterols are a group of steroids characterized by the presence of one or more hydroxyl groups and a hydrocarbon side-chain in the molecule.
Identifier: GO:0006991
Synonyms: sterol depletion response
Parent terms: is a response to stress
Child terms with annotated genes: cellular response to sterol depletion (9)
Aspect: biological process
Evidence codes: IEA electronic annotation

Genes annotated directly (1):
- PIP4P1 (phosphatidylinositol-4,5-bisphosphate 4-phosphatase 1): involved in, IEA

Further genes annotated to more specific terms (9):
ARHGEF10L, PLPBP, INSIG2, SREBF2, ERLIN2, SCAP, SREBF1, ERLIN1, INSIG1
